# central zone olfactory bulb

Organism: Danio rerio
Source: ZFIN single-gene phenotypes, by affected structure or process
Aspect: zebrafish anatomy

Central region of the glomerular layer of the olfactory bulb.

Genes whose perturbation gives this phenotype (1):
- nrp1a (neuropilin 1a): (has fewer parts of type olfactory receptor cell neuron projection) nrp1a<sa1485/sa1485>; p201Tg; zf1062Tg ZDB-PUB-180201-7

Identifier: ZFA:0005673
Parent terms: is a anatomical entity; is a multi-tissue structure; part of glomerular layer
